# GO0044314 protein k27 linked ubiquitination

Organism: Homo sapiens
Source: miEAA, miRWalk GO mature

microRNAs (11):
- hsa-miR-34a-5p
- hsa-miR-296-3p
- hsa-miR-149-5p
- hsa-miR-17-5p
- hsa-miR-186-5p
- hsa-miR-192-5p
- hsa-miR-215-5p
- hsa-miR-16-5p
- hsa-miR-324-5p
- hsa-miR-26b-5p
- hsa-miR-484
